# Bcor (BCL6 interacting corepressor)

Organism: Mus musculus
Source: TFLink, small- and large-scale evidence

Targets (654):
Dusp2, Gabarapl2, Nsun6, Glul, Pdp1, Ube4b, Ring1, Mdga1, Mapk8, Npepps, Gpatch11, Cdyl, Nt5c1a, Zbtb7b, Cpeb3, Relt, Dvl3, Adcy3, Rap1b, Mrps33, Mmab, Dnmt3b, Spry1, Macf1, Map3k5,
Eogt, Degs1, Srsf4, Ggps1, Ppp1r35, Strn4, Ints13, Gpr4, Cldn7, Plec, Ube2q1, Sap30l, Tent4b, Rabep1, Dpp4, Ankrd63, Rap1gap, Ssc4d, Brd10, Frmpd1, Gadd45g, Cdc42se1, BC034090, Fgr, Gpat3,
Kctd18, Vipr2, Ddr1, Slc6a20a, Pura, Luzp1, Fam53c, Avl9, Ndufa1, H2-T5, Gm3625, Spc25, Akt1, Slc15a4, Dnajb14, Zfand5, Epc2, Nacc2, Rbm43, Gse1, Bcap29, Mef2c, Cdh22, Cited2, Ccdc136,
Fam184b, Mettl25b, Cic, Hcn1, Gm5475, Tcf7l2, Aarsd1, Hrh3, Slc35c1, Dap, Pkn2, Magi3, Slc37a2, Camk1d, Agk, Ift25, St6galnac6, Lhx6, Usp6nl, Aebp2, Ddx31, Arhgef28, Pkdcc, Dmbx1, Trim71,
Fgfr1op2, Garem2, Map3k12, Litaf, Zfp422, Rassf8, Gfra1, Cracdl, Ice1, Lrrc42, Sgpl1, Golt1b, Nr4a2, Cnot6l, Fam98c, Socs6, Rab30, Skp2, Gng5, Gpbp1, Epm2aip1, Npr2, Cbfa2t3, Nol4l, Cux2,
Mllt1, Slc35d1, Igf1r, Zbtb14, Als2, Top2b, Dnajc1, Trp73, Igf2, Kcnj12, Ccno, Spns2, Fkbp5, Rab3b, Shisa7, Dipk1b, Kremen2, Hunk, Hdgf, Bag2, Bahd1, Orai2, Rad18, Usp1, Prickle4,
Arf3, Zfp385c, Lpar1, Pxmp2, Fam222a, Snx5, Rai1, Mtmr4, Gm21981, Tspan9, Rasl11a, Cd276, Gar1, Syncrip, Ppil6, Rnf39, Celsr1, Zswim6, Fbxw11, Carhsp1, Ltbp1, Rprd1a, Mier1, Pcbp3, Isg20l2,
Aifm3, Cep57l1, Itm2c, Gm10190, Sync, Cfap298, Ebag9, D3Ertd751e, Rbpms, Insig1, Ssbp3, Cdkn2a, Ocln, Dhrs1, Notch3, Brca2, Asap1, Ube2v2, Trip12, Wapl, Lhfpl2, Msi1, Gabbr1, Kbtbd7, Vldlr,
Hecw2, Agap1, Kif13a, Zfand2a, Gsdme, Gnal, Macroh2a1, Recql, Bmal1, Tmem135, Rcc1, Plcb4, Usp49, Fgf18, Hoxd13, Nudt19, Jakmip1, Mtss1, Il18r1, Prkar2b, Kcnj4, Exoc5, Sipa1l3, Sp3, Epc1,
Ism2, Dnm2, Sptbn4, Dyrk1a, Coq2, Slc38a2, Cpne7, Rnf170, Ddah2, Tspan2, Azin1, Ptp4a1, Sdhaf2, Miga1, Gm6658, Tmem64, Evi5, Cd63, Iqch, Sclt1, Plekhm3, Rpl10a, Ip6k1, Pdzd8, Ubxn2a,
Akap11, Peli1, Lmo2, Tanc1, Lhfpl6, Hlf, Cln8, Gypa, Map3k4, Grhl1, H3c1, Epb41l4b, Gm10306, Slc45a3, Cep68, Osgin2, Mpp3, Npdc1, Fbxw7, Gbx1, Map4k2, Tada2b, Tarbp2, Dll3, Rfx5,
Msl2, Cpne5, Arid4b, Lsm14a, Chd5, Syce2, Pole, Lamtor5, Ppara, Fbxo2, Tjp1, Hoxa1, Pcgf5, Bloc1s6, Dpp8, Arid4a, Tert, Teddm2, Zfp36l2, Leprotl1, Golm1, Hnrnpu, Nt5e, Efna4, Abcd3,
Zbtb24, Mn1, Eepd1, Fam20b, Elovl1, S1pr5, Slc22a5, Pierce2, Vangl1, Trnp1, Xk, Map3k1, Amfr, Rubcn, Myo5a, Trappc10, Rbmxl1, Myo6, Slc22a21, Dlg4, Foxf1, Atp2a2, Cuedc1, Scrt1, Slain2,
Tshz3, Ap5m1, Fzd4, D130043K22Rik, Axin2, Thbs1, Usf2, Tead3, Mff, Hace1, Zdhhc3, Usp43, Cacng2, Slc35h1, Acvr1, Rpl36a, Ei24, Fgfrl1, Hoxb3, Mrpl13, Rcbtb1, Gpr162, Ss18l1, Smurf2, Ano6,
Crot, Egln1, Resf1, Wnk2, Pgpep1, Rbm38, Akap13, Eeig2, Ptpn3, Cnnm1, Ercc2, Snrk, Eeig1, Spsb1, Ascl4, Ywhab, Hook3, Rimklb, Eps8l2, Taf6, Atp4a, Scube1, Krit1, Nkx2-2, BC049762,
Tulp1, Ebf3, Ccdc85c, Adcy9, Nsmaf, Zmynd15, Fndc3b, Maged1, Tmem230, Exosc7, Slc35a1, Osbp2, Xrcc3, Scaf4, Hectd1, Svil, Alg11, Aebp1, Pde7a, Mgme1, Mtbp, Hagh, Fdx2, Pex5, Nubpl,
Prkch, Snapc2, Elovl2, Mphosph6, Klhl17, Pgbd5, Hmg20b, Apc, Tubg1, Kdm7a, Ero1b, Mtmr10, Abat, Adrm1, Mmp9, 2700049A03Rik, Aagab, Skic3, Srfbp1, Bfar, Frmd4a, Ldb1, Sgk1, Dstn, Gng12,
Rnf167, Tgfb3, Prrt1b, Rffl, E130114P18Rik, Bcar1, Mrpl14, Smg1, Patj, Misp3, Cyth2, Prmt3, Edf1, Pfdn6, Mcam, Alyref, Setbp1, Fbxl15, Ccl25, Aak1, Wdr46, Ago1, Iqgap2, Htra4, Flywch1,
Ep400, Tmem151a, Gsn, Kdelr3, Casz1, Btg2, Homer1, Ube2q2, Fndc5, Coq6, Trim14, Celf2, Icmt, Faap20, Il6ra, Enpp4, Matcap1, Frrs1l, Arhgdig, Pmepa1, Dlgap4, Faxc, Tusc2, Tmem126b, Plcb3,
Apbb1, Septin9, Zfp110, Rabgap1, Tshr, Disc1, Fam131c, Cdk12, She, Mt3, Bcl11b, Carmil3, Chd7, Ppm1m, Mast4, Tns3, Stx3, Pros1, Dazap1, Kiaa1522, Col23a1, Sesn1, Ankib1, Pik3ca, Slc35a3,
Dhps, Cnih2, Ptprk, Mindy1, Tmem63a, Inpp4b, Itpk1, Nuak2, Slc38a1, Fbxo44, Pip4k2a, 5730522E02Rik, Plcd1, Pnpla8, Yipf2, Tgfbrap1, Tapt1, Tbr1, Fut8, Stat5b, Syt2, Zfp184, Lcorl, Ccdc106, Jade2,
Clec4g, Fads1, Adm, Rpl13, Cd164, Nol3, Pax6, Gnas, Sh3pxd2b, Dapk2, Wnt5b, Ercc4, Pwwp2b, Bahcc1, Atn1, Dcdc2a, Zfp704, Ankrd6, Rexo2, Rplp0, E2f8, 4930503L19Rik, Cdc42bpa, Rsad1, Cenpw,
Samd15, Emid1, Celf5, Greb1, Cbx2, Cpm, Ldha, Dbndd2, Tox, Mad2l1, Zbtb44, Lig4, Rasal2, Txndc5, Eaf2, Rnft2, Slc25a23, Mafb, Fam124a, Pitx3, Klf11, Fndc3a, Marveld2, Ptch1, Dusp15,
Smpd2, Wsb2, Fgf9, Ppt2, Akap9, Tbx15, Mllt11, Adam11, Hebp1, Atp7b, Camsap2, Cyren, Rpf1, Fgd4, Naa30, Arsi, Zkscan6, Tle2, Hpca, Pou3f3, Ccdc92b, Mllt10, Ovol1, Nr3c2, Slc25a11,
Smtnl2, Ube2d3, Fgl2, Tbl1xr1, Zbtb35, Stard6, Pias3, Mdfi, Adamts14, Foxj1, Crocc, Gpr153, Pcsk4, Nexn, Psd, Sergef, Runx2, Fam161b, Pxn, Pcyt1a, Hook1, Pdzd2, Tent4a, Ppp4r1, Nfix,
Crtc3, Mpc2, Dock3, Cnpy4, Bbip1, Gata5, Kras, Fat4, E2f3, Zfp536, Cdh1, Foxp1, Tfrc, Kat6b, Dst, Cxcl16, Khk, Sav1, Ccne2, Ttc34, Fhad1, Dlx1, Il10rb, Phldb2, Upp2,
Fem1b, Fam187b, Adgrl2, Fahd1
